Organism: Homo sapiens
Source: Probes & Drugs

Targets (6):
- S1PR3 (sphingosine-1-phosphate receptor 3): cellular pActivity 6.48
- S1PR1 (sphingosine-1-phosphate receptor 1): biochemical pActivity 5.1
- TSHR (thyroid stimulating hormone receptor): biochemical pActivity 4.7
- XBP1 (X-box binding protein 1): biochemical pActivity 5.0
- NPSR1 (neuropeptide S receptor 1): biochemical pActivity 5.0
- DDIT3 (DNA damage inducible transcript 3): biochemical pActivity 5.0

Compound: ML004
